Organism: Schizosaccharomyces pombe
Source: Gene Ontology annotations
Aspect: molecular function
Evidence codes: IBA biological aspect of ancestor; IDA direct assay; IEA electronic annotation; IMP mutant phenotype

Genes annotated directly (5):
- mus81 (Holliday junction resolvase subunit Mus81): enables, IDA PMID:11719193; IMP PMID:11719193; IDA PMID:11741546; IEA; 1 more
- eme1 (Holliday junction resolvase subunit Eme1): enables, IDA PMID:11719193; IMP PMID:11719193; IDA PMID:11741546; IEA
- rad55 (DNA recombination mediator, RecA family ATPase Rad55/Rhp55): contributes to, IBA
- slx1 (structure-specific endonuclease catalytic subunit Slx1): enables, IDA PMID:14528010
- cce1 (cruciform cutting endonuclease Cce1): enables, IDA PMID:11726496; IDA PMID:9325108; IDA PMID:9343409; IDA PMID:9421521; 2 more

Complexes and other annotated entities (1):
- MUS81-EME1 structure-specific endonuclease complex: enables, IDA PMID:17363897

GO term: crossover junction DNA endonuclease activity
Catalysis of the endonucleolytic cleavage at a junction such as a reciprocal single-stranded crossover between two homologous DNA duplexes (Holliday junction).
Identifier: GO:0008821
Synonyms: crossover junction endodeoxyribonuclease activity; crossover junction endoribonuclease activity; endodeoxyribonuclease RUS activity
Parent terms: is a DNA endonuclease activity, producing 3'-phosphomonoesters
